PD217505
Homo sapiens, Probes & Drugs

Targets (4):
- CA2 (carbonic anhydrase 2): biochemical pActivity 7.09
- CA7 (carbonic anhydrase 7): biochemical pActivity 7.17
- CAN2: biochemical pActivity 6.21
- NCE103: biochemical pActivity 6.05
